Gene set: signal transduction by phosphorylation
Species: Homo sapiens
Database: Harmonizome dataset GO Biological Process Annotations 2015
Description: A process in which the transfer of one or more phosphate groups to a substrate transmits a signal to the phosphorylated substrate. (Gene Ontology, GO_0023014)
Link: http://amigo.geneontology.org/amigo/term/GO:0023014
Set type: biological process

Genes (210):
ACVR1 ACVR1B ACVR1C ACVR2A ACVR2B ACVRL1 ADORA2B ADRA2B AGT AMHR2 APOA1 ARHGEF6 ATF1 ATF2 AVP BMPR1A BMPR1B BMPR2 BRAF BRAP CAB39 CAMKK2 CASS4 CAV1 CCL11
CCL2 CCL3 CCL5 CCM2 CCR5 CDC42EP5 CDK1 CNTLN CREB1 CRKL CRYAB CTSH DOK4 DOK5 DUSP10 DUSP19 DUSP28 DUSP3 DUSP4 DUSP6 DUSP7 DUSP9 EGF EGFR ELK1
EPGN ERBB2 ERBB4 FGF10 FGF13 FGF8 FGFR1 FGFR3 FOS GPS1 GPS2 HRAS HTR2B IKBKG IL18 IL1B IL31RA INS INSR IQGAP3 IRAK1 IRAK2 IRAK4 ITGAV ITPKB
JUN KCNH1 KCNH2 KCNH3 KCNH4 KCNH5 KCNH8 KDR KIT KRAS LRRK2 LYN MAP2K1 MAP2K2 MAP2K3 MAP2K4 MAP2K5 MAP2K6 MAP2K7 MAP3K10 MAP3K11 MAP3K12 MAP3K13 MAP3K14 MAP3K15
MAP3K19 MAP3K3 MAP3K4 MAP3K5 MAP3K7 MAP3K8 MAP4K2 MAP4K3 MAP4K4 MAPK1 MAPK10 MAPK11 MAPK12 MAPK13 MAPK14 MAPK15 MAPK3 MAPK4 MAPK6 MAPK7 MAPK8 MAPK8IP2 MAPK9 MAPKAPK2 MAPKAPK3
MAPKAPK5 MED1 MEF2A MEF2C MEN1 MINK1 MOS MT3 MYC NDST1 NEK1 NEK4 NF1 NLK NOD1 NOD2 NPHS1 NRAS NRG1 NRTN OXSR1 OXTR PAK1 PAK2 PAK3
PAK4 PAK5 PAK6 PLVAP POU4F2 PPM1L PPP2R5D PTGER4 PTK2B RAF1 RAPGEF2 RASGRP3 RB1CC1 RBM4 RET RHBDD3 RIPK2 ROR2 RPS27A RPS6KA1 RPS6KA2 RPS6KA3 RPS6KA5 SBK2 SCG2
SETX SH2D3A SH2D3C SHANK3 SHC1 SLK SMAD1 SOX9 STK10 STK24 STK25 STK3 STK39 STK4 STRADB TAB1 TAB2 TAB3 TAOK1 TAOK2 TAOK3 TGFB1 TGFB2 TGFBR1 TGFBR2
TNF TNFRSF19 TNFSF11 TRAF6 TRIB1 TYRO3 UBA52 UBB UBC YWHAB
